# cAMP-dependent protein kinase activity

Organism: Xenopus tropicalis
Source: Gene Ontology annotations
Aspect: molecular function
Evidence codes: IBA biological aspect of ancestor; IEA electronic annotation

cAMP-dependent catalysis of the reaction: ATP + a protein = ADP + a phosphoprotein.

Genes annotated directly (2):
- prkaca (protein kinase, cAMP-dependent, alpha catalytic subunit): enables, IEA; IBA
- prkacb (protein kinase cAMP-activated catalytic subunit beta): enables, IEA; IBA

Genes annotated directly: enables, IBA (7):
LOC100493728 LOC101734328 LOC108647353 LOC108648321 LOC116407785 LOC116408593 prkx

Identifier: GO:0004691
Synonyms: 3',5' cAMP-dependent protein kinase activity; 3',5'-cAMP-dependent protein kinase activity; adenosine 3',5'-cyclophosphate-dependent protein kinase activity; cAMP-dependent protein kinase, intrinsic catalyst activity; cyclic AMP-dependent protein kinase activity
Parent terms: is a cyclic nucleotide-dependent protein kinase activity
